# hsa-miR-516b

Organism: Homo sapiens
Source: Harmonizome dataset TargetScan Predicted Nonconserved microRNA Targets
Set type: microRNA
Association: target gene-microRNA associations predicted using nonconserved miRNA seed sequences
Measurement: association by computational motif search

Genes (566):
IRF7 ASB12 EXTL2 SLC13A3 SH3BGR C15orf32 GXYLT1 GGPS1 TSPAN12 KRT5 ZNF548 ZNF626 SUMO4 ZNF280D SPAG16 RANBP6 EIF2A ZNF780B BBOX1 LIMS4 POLR3F DCTD ADH5 LIMS3 IKZF3
TMEM39A ACADM NRG4 CD177 PCSK2 DDAH1 ANXA4 ZNF674 GJB6 NEK4 SLC36A3 CENPS ARL13A C2CD4A AKAP1 GRM3 MRPL43 OBSL1 OASL SDK2 NIPAL1 C9orf72 PERP DAZL GTPBP4
KRTAP19-6 ZNF57 PHYKPL PJA2 PMF1-BGLAP TGIF2LY ADAMDEC1 B3GNT3 KNSTRN SMC2 MRPS11 CSAG1 ZNF250 FCRLA C7orf57 SUGCT EARS2 HTR3D SPAST MAPDA RAPGEF6 SYNPR TGIF2 MS4A4A RPAP3
UPK1B ABHD5 MAPK10 ARL15 RASSF8 ARAP3 CCR2 OTULIN TMEM25 TOX3 C6 SYT14 GAD1 SP7 TACR2 SRP19 KRT4 XKR5 ZKSCAN5 CYP4V2 RNF122 ZNF266 MAK16 CIAO1 TRPM8
TICRR ZNF337 ILDR2 LRRC38 TNMD MMP11 ICOSLG PHKG2 THEMIS SAPCD1 NAALAD2 GJA4 C1QTNF9 PIGR PNPT1 TLX1 SUMF2 NAP1L1 P3H2 TKFC GPR20 TYW3 MYO1B HBS1L TNIP1
ARHGAP5 ARHGEF10L NPC1L1 GNAT1 CLPP TRPV1 C11orf21 DAXX NANOGNB ZNF471 CNNM1 ADGRF3 ARHGEF25 CD300LF CLRN1 KATNAL2 PDZD2 E2F1 ZNF594 LAMC2 AMZ1 PREP CEP104 ST6GAL2 MCCC2
MLLT11 PLPPR1 APOLD1 GIP SULT1A2 OCA2 PSG2 ARAP1 NPAP1 SLC12A2 SLC6A2 RTTN RNF214 ATP6V1F RASL10B KANSL1L PTPN7 ZSWIM4 LRP11 CIB2 ALDOB OGFOD1 HEMK1 CATSPERT LONP2
KRTAP5-2 PTPRR KBTBD13 GYS1 BTBD9 SETBP1 MED11 PSG9 CFAP410 AEN MEN1 HSDL2 LILRB5 CD300A SLC30A2 IL17RE PRELP TPD52L1 PSG5 RPSA COX18 HMGCS2 PSG6 MNT TRAPPC3
ARHGAP12 BRAF GAS1 MAN1B1 KCNG3 GIPC3 MTCL3 SHQ1 HECTD2 PNOC NOA1 PLAGL2 CACNB2 TMPRSS11D TRIM14 DCAF4L2 CCR7 STRN4 PGAP2 TCAF1 ACP7 KIAA0408 WDR33 NSF ANO6
TKT RUFY1 CCDC167 AMER3 BTN2A1 H6PD HECW1 UQCR11 SNAPC3 ADARB1 ACTN2 SH2D4A PSG3 WASHC5 ARHGAP45 KLHL40 TGFBR2 CHRNA10 BIVM PIK3R5 CDIN1 DAZ2 ALDH8A1 KMT5B CEACAM7
XIRP1 NOTCH4 PDGFRA GTF2F1 DAZ3 DAZ4 PRSS12 OSGEPL1 DAZ1 TSBP1 GABRA3 WDR93 PRKRA FHL3 HNRNPH2 ZNF814 MSRB3 HHLA1 PPP5D1P ORMDL1 FBXO10 PDCD6IP SHISA6 SIK3 DACH1
ITGA11 CNOT8 TTC9 ANKMY2 CCDC6 EPB41L5 PGRMC2 KNG1 CAPZA1 HHAT TSLIG3C ANGPTL1 FAT2 TMTC1 BEX4 DTD2 GNA12 PSG11 GABRA4 ADGRG6 LRRC10 LAMA2 KIAA1755 PPP1R21 NF2
USP53 RPL36A TEDDM1 ZBTB47 SUGP2 KMT5C SYF2 HABP2 IFI27 DIPK2B TTI2 MALT1 MRPS35 DIS3 TNFRSF12A GTF3C4 MXI1 REXO2 GATD1 RABEP1 ZCCHC3 TUBB BCL7B ZFP14 SH2D5
BASP1 SMPD1 POP4 ZNF678 NKIRAS2 BCDIN3D SPCS3 ELOVL4 LMBRD1 C10orf105 CLN6 UNC80 PPP2R1B NSMCE3 PI4KB ADD3 B4GALT5 PPP1R3B SPINK8 CLSTN1 UMODL1 FLT1 ARK2C FUT3 CCNA2
EYA1 S1PR3 SEMA4A CISD3 OSBPL11 DPAGT1 ECSIT IFNE KCTD6 GDAP2 ZNF627 RIMS3 CPOX ANKFY1 STOML3 STK17B RFLNA ENPP6 MRTFB PAICS THAP6 HCP5 NUTM2G SEL1L3 LYPD5
GIMAP6 ANKRD34C EFHC1 BSG SLC12A1 CFTR ZNF664-RFLNA CDT1 NIPSNAP2 ISM2 FOXC1 SV2B PSMD1 VIT GPM6B PELI3 UBXN4 NIT1 SPATA8 PDK3 ZNF335 C11ORF48 SPRY2 NSD3 UBXN10
MCM3 STOM RASA3 VBP1 WDR7 AMPH C3 RELL1 MBP BZW1 FRAT2 NMD3 STRIP2 ILRUN PURG JUP BSN ZNF75A BCKDK TNF PEAK1 NUDT11 MED13 RPL27A MS4A15
PHLDA3 SMKR1 BRD4 UBE2D4 RHOU MEF2A IRAK1 SPARC IQSEC1 LARGE1 CD1A AGPAT3 TMEM65 UBR1 PM20D1 ST18 FAM114A2 NUP133 ABCD4 CHDH WDR59 PCDH9 SLC9A1 USP34 ZNF778
PLA2G2D FAM13B SAP130 VAT1L RRP1 ECHDC2 ACTMAP ZNF614 RASGRF2 RBM41 PEX26 ICOS SLC1A1 SLC1A5 ZNF124 MYL1 RASAL2 ADCY2 PSME1 ARHGEF4 MCM8 ESRP1 CD93 DDHD1 TCF7L2
LINC01205 FOXI1 PHYHIP SEC14L3 AP5B1 TPCN1 MAB21L3 NCAM1 ANKRD42 COG8 GRAMD1C DAGLB GALNT10 ABLIM2 ELAPOR2 CELF4 CILP2 ITIH5 EFNA5 FCAR WDR64 SCOC AARS2 MGAT4A BTBD10
RLIM CCDC86 GCLC DCBLD2 TFCP2L1 ANO3 IPCEF1 EMC7 PLEKHH1 CACNA2D1 KRTAP10-3 LMBR1 TPX2 CACNA1I RUNDC3B PLEKHF1 PDE7A HEBP2 FCGR2A GNE ALX4 KRT38 ZEB1 PCDH7 GID8
SOCS2 HCCS DDX17 ZNF578 FRZB LHFPL7 LPCAT2 OLFML3 IQSEC3 SIGLEC11 PPIP5K2 PCNP GAS2 TIFA ZNF232 FCRL2 GABRG2 ADGRE2 NTNG1 KRABD5 ZNF195 NDUFAF5 CRIPT CTC1 MUC7
TP53INP1 MAPK9 CYBRD1 CACNA2D4 C8orf88 IQCB1 ZNF324 FAH LRP3 C14orf39 RAF1 FTCD ZNRF2 FAM161B ATCAY TRAPPC14

Link: http://www.targetscan.org/cgi-bin/targetscan/vert_70/targetscan.cgi?mirg=hsa-miR-516b
